Organism: Escherichia coli K-12
Source: Gene Ontology annotations
Aspect: molecular function
Evidence codes: IDA direct assay; IEA electronic annotation

Genes annotated directly (1):
- thrC: enables, IDA PMID:6316258; IEA

GO term: threonine synthase activity
Catalysis of the reaction: O-phospho-L-homoserine + H2O = L-threonine + phosphate.
Identifier: GO:0004795
Parent terms: is a carbon-oxygen lyase activity, acting on phosphates
